Organism: Homo sapiens
Source: Harmonizome dataset DisGeNET Gene-Phenotype Associations
Set type: phenotype
Association: gene-phenotype associations curated from genetic association studies
Measurement: genetic association by data aggregation from genome-wide association and other genetic association studies

Genes (159):
ADAMTS10, BMP1, DAPK3, PROS1, OTC, CDKN2C, FBN1, ABCB1, EEF1E1, FDXR, SNAP91, SELE, BDNF, SLC5A2, CLEC4M, IL16, COMT, OPRK1, NR3C1, CARTPT, ZGPAT, AGRP, CYP2C9, TPPP2, LAMTOR1,
CHPT1, ENPEP, SLC6A4, IFNA1, GRM2, DHFR, PSAT1, PRL, PLAG1, HLA-DRB1, KLK3, CSF2, AKR1B1, INSR, BRD2, SLC9A6, ZMYM2, GLI3, SLC6A3, DHDDS, PON1, PGPEP1, GPT, APOE, BAG3,
ARSI, GYPA, GYPE, DRD3, HLA-B, WDHD1, BRAF, BATF2, AGT, CFL1, PTGS2, FAAH, CRH, SULT2A1, CYP2D6, DHPS, WASF2, DDIAS, ACE, ATRAID, LEP, GABRA2, DRD1, NR1I2, DEGS1,
CABIN1, CXCR4, GSN, VDR, INSRR, TP53, CRLS1, UBL5, ZAP70, CNR1, ACP5, CALM1, PICALM, ARSA, TSPAN31, PPARG, PTGS1, CISH, MT-CO2, SLC17A5, CALM3, UBE2B, ERVW-1, TXN, LRP5,
RPS6KA3, GCG, NANS, GSK3B, SAMD9, PCBD1, RARA, ADRA2A, WASF1, CYP2A6, NR1I3, WNK4, DSTN, DNMT3A, CALM2, MAPT, WASF3, NPEPPS, SGIP1, ARTN, PDYN, DRD2, PRCP, LIMK1, AHR,
RASGRF2, CRP, IL1B, KRT5, EGFR, IFNA13, DDOST, MAFK, MCF2L, ZNF197, TNF, ACTB, MAOB, GUSB, DRD4, ACKR5, SESN2, NRG1, HSPA9, FGF2, RRS1, OPRM1, MCF2L2, PAEP, ACAD8,
CACNA1C, UBE2I, DNASE1L3, ZFP36, WAS, NPY, DSPP, COPE, IL10

Gene set: Drug Usage
Link: https://www.disgenet.org/browser/0/1/0/C0242510
